# ZBTB37 (zinc finger and BTB domain containing 37)

Organism: Homo sapiens
Source: ChEA3, GTEx co-expression library
Content: the 300 genes whose expression follows the factor's most closely across GTEx samples

Co-expressed genes (300):
CREBRF LYST RASA2 TTLL3 ARHGAP19 MAP3K2 MSL1 ARHGAP15 SENP7 RBM5 MTMR3 MDM4 DICER1 MSL2 ERICH1 FAM76B DISC1 TNRC6B USP15 DOCK5 RPL32P3 PAN3 CARD8 TOMM5 PHF12
TET2 HINT1 RICTOR MAP3K3 NUMB CSGALNACT2 STARD3 ALPK1 CDC42SE1 SMCHD1 KAT6A CACNA2D4 ZNF445 BCLAF3 CREB1 TMEM260 FAM193B MED12 STX16 ZC3H6 STRAP ZNF397 ZBTB34 RBM33 ZNF333
ARID4A DENND6A MRPS17 RBPJ CARF DDX60L DCP2 ST6GALNAC2 RESF1 PTAR1 TYK2 NARS1 PIK3IP1 ARAP1 LRRC70 ATG16L2 DIP2A ZNF808 MRPL27 VPS13C AGO4 PARP8 BAZ2A CLEC7A BEST1
POU5F1P3 FKBP15 GNAI2 PHIP XRCC3 PTPRC SLC44A2 HLA-E PHC3 ABCA10 NUDT15 GADD45GIP1 MARCHF1 MAP3K11 PPM1F TLR2 TIMM17A VENTX NKTR PPM1M GON4L PRPF3 EID2 SAP25 NABP2
RNASEL FAM13A-AS1 ATXN7 FCHSD1 MCAT PHF21A DENND3 MAU2 OLA1 STK17B TLDC2 FARSA GNRH1 ZNF345 USP4 ZNF736 STAT5B MEGF9 COA3 NPHP3 RASSF1 ARHGEF10 STOML2 IRAK3 PHF3
MRPS35 CASP2 INO80D GAS2L3 ARHGAP25 DMTF1 SLIRP FLI1 STX7 UBE2K SLA CRTC2 WSB1 SLC15A3 BRWD3 MCM9 PAPLN ELF2 KCNQ1OT1 WIPF1 C1QBP TTC14 FMNL3 AHNAK FYB1
COPS7A RNF149 TOMM22 LINC01410 ATXN3 PGS1 CSF2RB LENG8-AS1 RIPOR2 TLR6 DDX17 RGS18 FAM111A OGA IMP4 PIK3CG PSMB5 TLR1 PLXNC1 GLI1 FCGR2A ST8SIA4 IL18RAP MBOAT1 EBLN2
MRPL13 PXN BICRAL UNC13D TRUB2 NCBP2AS2 ZMAT1 MSL3 THEMIS2 COPS6 NHSL2 XPO6 PCNX1 EPC1 PCBP1-AS1 FIGN VIM-AS1 CR1 PTS EVI2B MRPS24 CSF2RA PGAM5 PBX2 ITGAX
NIPBL RPL7L1 TOP3B NME8 ERAL1 MRTO4 WASHC4 ARID4B MKNK1-AS1 KIAA1328 CREB5 MRPS26 ITM2B SDCBP SETDB1 ACAP2 MEFV INTS4 CYTH4 RNF166 MCTP2 ZEB2-AS1 MICAL1 MAN2A2 AHR
ZNF44 UBR2 TENT2 IFNAR2 ZNF518A MRPL57 MOSPD2 NCF2 FGD3 CHCHD2 MRPL4 MAPKAP1 EPB41L2 BOD1L1 FPR2 HCG27 IFNGR1 KDM5A CSF3R UBR5-DT FES SIRPB2 CMTM3 MKKS FGR
EMB UVSSA GIMAP2 PPP2R1A BIN2 SH3BP2 NDST2 NAIP SLC24A4 GAB3 CAHM LSM3 ADGRE2 CASP8 INPP5D SRRM1 UTRN LITAF HLA-C BOLA3 COX16 ARHGEF1 VPS13B BRD10 EEF1E1
ZNF516 TOMM40 MRPL20 ZNF701 SIPA1 SLC12A9 MRPL50 IL17RA C5AR2 ABTB1 RBL2 PIK3R5 NDUFC2 MIR646HG NHP2 TLR5 UBE2V2 PSMB8-AS1 FGFBP2 FARSB LRIG2 TMEM71 ALOX5 PET117 NDUFAF2
